# Sst+ GABAergic Neuron 4 CL0000617

Organism: Homo sapiens
Source: Enrichr library Azimuth Cell Types 2021
Set type: marker genes of a cell type
Resource: https://azimuth.hubmapconsortium.org/

Genes (10):
- GRID2 (glutamate ionotropic receptor delta type subunit 2)
- KLHL14 (kelch like family member 14)
- LINC00943 (long independently transcribed non-coding RNA 943)
- LINC02906 (long independently transcribed non-coding RNA 2906)
- MPPED2 (metallophosphoesterase domain containing 2)
- NMU (neuromedin U)
- PDCL2 (phosducin like 2)
- PTPRD (protein tyrosine phosphatase receptor type D)
- SST (somatostatin)
- TMTC2 (transmembrane O-mannosyltransferase targeting cadherins 2)
